Organism: Sus scrofa
Source: Gene Ontology annotations
Aspect: biological process
Evidence codes: IBA biological aspect of ancestor; IEA electronic annotation

Genes annotated directly (1):
- ATP2A2 (ATPase sarcoplasmic/endoplasmic reticulum Ca2+ transporting 2): involved in, IBA

Genes annotated directly: involved in, IEA (5):
ANK2, ATP1B1, RYR2, SLC9A1, TNNI3

Further genes annotated to more specific terms (4):
FKBP1B CASQ2 FKBP1A CLIC2

GO term: regulation of cardiac muscle contraction by calcium ion signaling
Any process that modulates the frequency, rate or extent of cardiac muscle contraction by changing the calcium ion signals that trigger contraction.
Identifier: GO:0010882
Synonyms: regulation of cardiac muscle contraction by calcium ion signalling
Parent terms: is a calcium-mediated signaling; is a regulation of cardiac muscle contraction
Child terms with annotated genes: regulation of cardiac muscle contraction by regulation of the release of sequestered calcium ion (6)
